# histone deacetylase binding

Organism: Macaca mulatta
Source: Gene Ontology annotations
Aspect: molecular function
Evidence codes: IBA biological aspect of ancestor; IEA electronic annotation

Binding to histone deacetylase.

Genes annotated directly (6):
- MIER1 (MIER1 transcriptional regulator): enables, IEA; IBA
- ZMYND15 (zinc finger MYND-type containing 15): enables, IEA; IBA
- SUDS3 (SDS3 homolog, SIN3A corepressor complex component): enables, IBA; IEA
- MIER2 (MIER family member 2): enables, IEA; IBA
- PHF6 (PHD finger protein 6): enables, IBA; IEA
- MEF2A (myocyte enhancer factor 2A): enables, IBA; IEA

Genes annotated directly: enables, IBA (16):
BRMS1 BRMS1L LOC114669842 LOC702090 LOC706103 LOC706218 LOC706478 LOC711544 MAGEA10 MAGEA4 MAGEA9B MEF2C MIER3 MTA1 MTA2 SMYD4

Genes annotated directly: enables, IEA (89):
- TP53 (tumor protein p53)
- NCOR2 (nuclear receptor corepressor 2)
- ZNHIT1 (zinc finger HIT-type containing 1)
- AKAP8 (A-kinase anchoring protein 8)
- SKOR2 (SKI family transcriptional corepressor 2)
- ANKRA2 (ankyrin repeat family A member 2)
- YWHAB (tyrosine 3-monooxygenase/tryptophan 5-monooxygenase activation protein beta)
- HIF1A (hypoxia inducible factor 1 subunit alpha)
- USF1 (upstream transcription factor 1)
- AKAP8L (A-kinase anchoring protein 8 like)
- HIC1 (HIC ZBTB transcriptional repressor 1)
- CHD5 (chromodomain helicase DNA binding protein 5)
- IKZF3 (IKAROS family zinc finger 3)
- CRY1 (cryptochrome circadian regulator 1)
- CBX5 (chromobox 5)
- TRAF6 (TNF receptor associated factor 6)
- HDAC9 (histone deacetylase 9)
- LCOR (ligand dependent nuclear receptor corepressor)
- DHX36 (DEAH-box helicase 36)
- FOXP3 (forkhead box P3)
- H1-4 (H1.4 linker histone, cluster member)
- NUDT21 (nudix hydrolase 21)
- HDAC2 (histone deacetylase 2)
- SFPQ (splicing factor proline and glutamine rich)
- NR2C1 (nuclear receptor subfamily 2 group C member 1)
- LEF1 (lymphoid enhancer binding factor 1)
- HEY2 (hes related family bHLH transcription factor with YRPW motif 2)
- BLTP3A (bridge-like lipid transfer protein family member 3A)
- INSM1 (INSM transcriptional repressor 1)
- TCF21 (transcription factor 21)
- SIK1 (salt inducible kinase 1)
- WDTC1 (WD and tetratricopeptide repeats 1)
- GCM1 (glial cells missing transcription factor 1)
- TAL1 (TAL bHLH transcription factor 1, erythroid differentiation factor)
- RAD9A (RAD9 checkpoint clamp component A)
- BEX4 (brain expressed X-linked 4)
- CIRSR (corepressor of RBPJ and splicing regulator)
- HDAC3 (histone deacetylase 3)
- MAPK8 (mitogen-activated protein kinase 8)
- SMG5 (SMG5 nonsense mediated mRNA decay factor)
- HDAC10 (histone deacetylase 10)
- SPI1 (Spi-1 proto-oncogene)
- NIPBL (NIPBL cohesin loading factor)
- TFAP4 (transcription factor AP-4)
- BCL3 (BCL3 transcription coactivator)
- HDAC5 (histone deacetylase 5)
- NCOR1 (nuclear receptor corepressor 1)
- GLI3 (GLI family zinc finger 3)
- NKX3-1 (NK3 homeobox 1)
- NACC2 (NACC family member 2)
- TBX2 (T-box transcription factor 2)
- KAT2B (lysine acetyltransferase 2B)
- CEBPB (CCAAT enhancer binding protein beta)
- KAT2A (lysine acetyltransferase 2A)
- HOXA10 (homeobox A10)
- CAMTA2 (calmodulin binding transcription activator 2)
- ANKRD1 (ankyrin repeat domain 1)
- CHD4 (chromodomain helicase DNA binding protein 4)
- MEF2D (myocyte enhancer factor 2D)
- KPNA2 (karyopherin subunit alpha 2)
- PKN1 (protein kinase N1)
- PHB1 (prohibitin 1)
- MYOCD (myocardin)
- SIX3 (SIX homeobox 3)
- HDAC6 (histone deacetylase 6)
- THAP7 (THAP domain containing 7)
- PRKN (parkin RBR E3 ubiquitin protein ligase)
- DACT1 (dishevelled binding antagonist of beta catenin 1)
- BCOR (BCL6 corepressor)
- ZBTB7B (zinc finger and BTB domain containing 7B)
- RELA (RELA proto-oncogene, NF-kB subunit)
- DDX20 (DEAD-box helicase 20)
- HSP90AB1 (heat shock protein 90 alpha family class B member 1)
- NR2E1 (nuclear receptor subfamily 2 group E member 1)
- HSP90AA1 (heat shock protein 90 alpha family class A member 1)
- BHLHE41 (basic helix-loop-helix family member e41)
- RFXANK (regulatory factor X associated ankyrin containing protein)
- PKN2 (protein kinase N2)
- BORCS8 (BLOC-1 related complex subunit 8)
- CCND1 (cyclin D1)
- SIRT2 (sirtuin 2)
- NRIP1 (nuclear receptor interacting protein 1)
- GMNN (geminin DNA replication inhibitor)
- KCTD21 (potassium channel tetramerization domain containing 21)
- H1-5 (H1.5 linker histone, cluster member)
- HES1 (hes family bHLH transcription factor 1)
- YWHAE (tyrosine 3-monooxygenase/tryptophan 5-monooxygenase activation protein epsilon)
- SP1 (Sp1 transcription factor)
- SP2 (Sp2 transcription factor)

Identifier: GO:0042826
Parent terms: is a enzyme binding
